mmu-miR-129-2-3p
Mus musculus, DIANA-TarBase v9

Targets supported by HITS-CLIP (7):
- Aftph (aftiphilin)
- Edem1 (ER degradation enhancer, mannosidase alpha-like 1)
- Fat1 (FAT atypical cadherin 1)
- Macir (macrophage immunometabolism regulator)
- Slc39a11 (solute carrier family 39 (metal ion transporter), member 11)
- Tmem245 (transmembrane protein 245)
- Ube3b (ubiquitin protein ligase E3B)
